Streptomyces sp. IKD472/FERM P-14339: curated Gene Ontology annotations
Source: UniProt-GOA
Evidence codes: EXP inferred from experiment

xylitol oxidase activity (molecular function, GO:0050582)
- xyoA (Alditol oxidase): enables, EXP PMID:16232758
